microRNA set: RP11-288G11.3
Species: Homo sapiens
Database: miEAA, NPInter mature

microRNAs (1):
hsa-miR-490-3p
